Gene group: Casein kinase 1 family (CSNK)
Species: Homo sapiens
Database: HGNC gene groups
Description: Protein kinases of the Casein Kinase 1 family play a vital role in the regulation of numerous cellular processes. Apart from functions associated with regulation of proliferation, differentiation, or apoptosis, localization of several Casein Kinase 1 isoforms to the centrosome and microtubule asters also implicates regulatory functions in microtubule dynamic processes. Being localized to the spindle apparatus during mitosis Casein Kinase 1 directly modulates microtubule dynamics by phosphorylation of tubulin isoforms. References: PMID:25200911, PMID:27479180, PMID:24825444.
Identifier: HGNC group 1330
Parent terms: subgroup of Casein kinase 1 and related kinase families

Members (7):
- CSNK1A1 (casein kinase 1 alpha 1)
- CSNK1A1L (casein kinase 1 alpha 1 like)
- CSNK1D (casein kinase 1 delta)
- CSNK1E (casein kinase 1 epsilon)
- CSNK1G1 (casein kinase 1 gamma 1)
- CSNK1G2 (casein kinase 1 gamma 2)
- CSNK1G3 (casein kinase 1 gamma 3)
